microRNA set: Mb21d2
Species: Mus musculus
Database: miEAA, miRTarBase mature

microRNAs (1):
- mmu-miR-223-3p
